3-demethylubiquinol 3-O-methyltransferase activity
Schizosaccharomyces pombe, Gene Ontology annotations

Catalysis of the reaction: a 3-demethylubiquinol + S-adenosyl-L-methionine = a ubiquinol + S-adenosyl-L-homocysteine + H+.

Identifier: GO:0061542
Synonyms: 3-demethylubiquinol-n 3-O-methyltransferase activity
Parent terms: is a O-methyltransferase activity; is a S-adenosylmethionine-dependent methyltransferase activity
Aspect: molecular function
Evidence codes: IEA electronic annotation

Genes annotated directly (1):
- coq3 (hexaprenyldihydroxybenzoate methyltransferase Coq3): enables, IEA
